Relations of Homo sapiens ADAMTS7 in curated interaction databases, through Pathway Commons

ADAMTS7 interacts with A2M (IntAct) [PMID 18485748]; ADAMTS1 (BioGRID) [PMID 33961781]; ADAMTS12 (BioGRID) [PMID 33961781]; BCAN (BioGRID) [PMID 33961781]; BRINP1 (BioGRID) [PMID 33961781]; C1QB (BioGRID) [PMID 33961781]; CA6 (BioGRID) [PMID 33961781]; CBLN4 (BioGRID) [PMID 33961781]; CCN6 (BioGRID) [PMID 33961781]; CELA2B (BioGRID) [PMID 33961781]; CFC1 (BioGRID) [PMID 33961781]; CMA1 (BioGRID) [PMID 33961781]; COMP (IntAct) [PMID 18485748]; CRIPTO (BioGRID) [PMID 33961781]; CRISP2 (BioGRID) [PMID 33961781]; CST11 (BioGRID) [PMID 33961781]; CTSG (BioGRID) [PMID 33961781]; DEFB136 (BioGRID) [PMID 33961781]; DNASE1L1 (BioGRID) [PMID 33961781]; EDN3 (BioGRID) [PMID 33961781]; ELSPBP1 (BioGRID) [PMID 33961781]; EPHA7 (BioGRID) [PMID 33961781]; FBXO2 (BioGRID) [PMID 33961781]; FBXO6 (BioGRID) [PMID 33961781]; FIBIN (BioGRID) [PMID 33961781].
ADAMTS7 interacts with GPIHBP1 (BioGRID) [PMID 33961781]; HTRA1 (IntAct) [PMID 21622153]; IGFL3 (BioGRID) [PMID 33961781]; IL5RA (BioGRID) [PMID 33961781]; INHBE (BioGRID) [PMID 33961781]; KLK3 (BioGRID) [PMID 33961781]; LY6H (BioGRID) [PMID 33961781]; LY86 (BioGRID) [PMID 33961781]; LYPD1 (BioGRID) [PMID 33961781]; LYPD4 (BioGRID) [PMID 33961781]; LYPD6B (BioGRID) [PMID 33961781]; LYZL1 (BioGRID) [PMID 33961781]; MFAP4 (BioGRID) [PMID 33961781]; MSTN (BioGRID) [PMID 33961781]; NCR3 (BioGRID) [PMID 33961781]; NDP (BioGRID) [PMID 33961781]; NXPH3 (BioGRID) [PMID 33961781]; OIT3 (BioGRID) [PMID 33961781]; PI15 (BioGRID) [PMID 33961781]; PRG2 (BioGRID) [PMID 33961781]; PRG3 (BioGRID) [PMID 33961781]; PRKD2 (BioGRID) [PMID 30652415]; PRTN3 (BioGRID) [PMID 33961781]; SCGB2A2 (BioGRID) [PMID 33961781]; SDF2L1 (BioGRID) [PMID 33961781].
ADAMTS7 interacts with SIRPD (BioGRID) [PMID 33961781]; SLURP1 (BioGRID) [PMID 33961781]; TAFAZZIN (BioGRID) [PMID 33961781]; TIMP3 (BioGRID) [PMID 33961781]; TOP3B (BioGRID) [PMID 35748872]; TRGV3 (BioGRID) [PMID 33961781]; UQCC1 (BioGRID) [PMID 33961781]; VEGFD (BioGRID) [PMID 33961781].